COL13A1 (Homo sapiens): relations recorded in MSigDB transcription factor motif sets

COL13A1 has its expression controlled by CEBPA; FOXA1; FOXA2; FOXD3; FOXF2; FOXI1; FOXJ1; FOXJ2; FOXL1; HNF1A; HSF1; HSF2; LEF1; MECOM; MEF2A; ONECUT1; PAX4; POU1F1; POU3F2; SP1; TBP; TCF3; TEF; TFDP1.